enzyme linked receptor protein signaling pathway
Homo sapiens, miEAA, miRPathDB GO Biological process mature

microRNAs (102):
hsa-miR-130b-3p hsa-miR-31-5p hsa-miR-106a-5p hsa-miR-3666 hsa-miR-195-5p hsa-miR-9-5p hsa-miR-34b-5p hsa-miR-140-5p hsa-miR-130a-3p hsa-miR-497-5p hsa-miR-625-3p hsa-miR-199b-5p hsa-miR-135a-5p hsa-miR-221-3p hsa-miR-4799-5p hsa-miR-199a-3p hsa-miR-27a-3p hsa-miR-33b-5p hsa-miR-548e-5p hsa-miR-141-3p hsa-miR-429 hsa-miR-133a-3p hsa-miR-200b-3p hsa-miR-25-3p hsa-miR-490-5p
hsa-miR-4761-3p hsa-miR-519a-3p hsa-miR-132-3p hsa-miR-519c-3p hsa-miR-541-5p hsa-miR-182-5p hsa-miR-206 hsa-miR-583 hsa-miR-21-5p hsa-miR-30a-5p hsa-miR-29a-3p hsa-miR-133b hsa-miR-329-5p hsa-miR-138-5p hsa-miR-424-5p hsa-miR-30e-3p hsa-miR-34c-3p hsa-miR-34a-3p hsa-miR-126-3p hsa-miR-125a-5p hsa-miR-200a-3p hsa-miR-15a-5p hsa-miR-145-5p hsa-miR-194-5p hsa-miR-148a-3p
hsa-miR-1471 hsa-miR-451a hsa-miR-101-3p hsa-miR-146a-5p hsa-miR-454-3p hsa-miR-22-3p hsa-miR-155-5p hsa-miR-31-3p hsa-miR-647 hsa-miR-4295 hsa-miR-223-3p hsa-miR-15b-5p hsa-miR-185-5p hsa-miR-6881-5p hsa-miR-203a-3p hsa-miR-301a-3p hsa-miR-486-5p hsa-miR-125b-5p hsa-miR-491-5p hsa-miR-301b-3p hsa-miR-16-2-3p hsa-miR-103a-3p hsa-miR-205-5p hsa-miR-6838-5p hsa-miR-181a-5p
hsa-miR-128-3p hsa-miR-574-3p hsa-miR-218-5p hsa-miR-483-3p hsa-miR-224-5p hsa-miR-199a-5p hsa-miR-376c-3p hsa-miR-124-3p hsa-miR-29b-3p hsa-miR-34c-5p hsa-miR-378a-3p hsa-miR-152-3p hsa-miR-296-5p hsa-miR-19a-3p hsa-miR-449a hsa-miR-577 hsa-miR-1181 hsa-miR-16-5p hsa-miR-34a-5p hsa-miR-503-5p hsa-miR-143-3p hsa-miR-139-5p hsa-miR-33a-5p hsa-miR-323a-3p hsa-miR-200c-3p
hsa-miR-204-5p hsa-miR-30a-3p
